Organism: Homo sapiens
Source: Harmonizome dataset Allen Brain Atlas Prenatal Human Brain Tissue Gene Expression Profiles
Set type: tissue
Association: gene-tissue associations by differential expression of gene across tissues
Measurement: gene expression by microarray

High expression (525):
SLC39A14 UGT2A3 C2CD2L CD8A SPATA31H1 FOXI3 TESK2 SNHG17 RAP2B C1orf74 FURIN FLJ32154 PRKACG EXOC3L4 PLCD3 DUSP23 MBOAT4 KRTAP9-3 TMEM273 MYBPH WFDC13 DNAJB3P FASTKD5 ZNF750 EREG
CNTN3 SLC39A2 FAM25C KPLCE ASB13 CALML5 SMG1P5 UBE2E3 LPIN1 SLC9A2 GPR52 CD300E BORCS6 SPRR1B CD163L1 PIK3C2G ADAM32 CTSV NR2E3 POLE4 IL17A IER3 MIXL1 TSHR ZNF202
OR2K2 ZNF731P DCAF12L1 LCE2C LIN28A LDB3 LCE1B GLDC RNF41 TSPAN16 HTRA4 AREG DYRK1A DEFB135 CST6 MET FAM201A KLK7 ZNF780A WNK2 LCE2B GPR176 ZFP69 IAH1 SAA4
PLG KPRP PPBPP1 EGR3 PRKACB HDDC3 CC2D1A STK31 MATN1-AS1 FAM241A LRRC37A16P ALKAL1 FLG2 TMEM198 LINC00574 CATSPERD TNFAIP2 TRMT10C POTEA ZNF2 CRLF1 VRK2 CXCL1 SS18L2 LOC440084
MS4A3 SMPD2 MED7 ZNF789 MYBPC3 SMG1P2 C4orf50 KLHL4 RGS20 LOC100289143 SAMD15 DSEL DEDD2 ZNF566 SIX5 IPO11 TBK1 DEFB103B KLHL30 LCE2A TSKS SLC35D4 LINC00954 GRXCR1 RORC
RAB3A SCRT1 MAMSTR YPEL1 GLYATL1P4 CAV3 MAB21L4 PTH2 PFDN4 PARD6A RPS4Y2 ZNF416 SMIM8 SYT16 PSMG4 MOSMO CSTA SLC6A18 NPM3 DSC1 DDX43 VPS29 CCNH PNMA2 ZDHHC23
LETM2 AGXT PLXND1 DMP1 MRGPRX4 SPMIP8 RAB3C DEFB130A NAA11 AARS2 SYNPR A1BG SRD5A2 PIK3R1 HHLA2 ACSBG2 KRT80 CCDC85B SLC35A1 CYP2B7P CYP2R1 STKLD1 ETV2 TIMM17B GRK1
TSPY1 CAV1 TDRD10 TSPO SPIN2A RBX1 SH2D2A KRT17 C22orf39 DNMT3L CBLN4 CLIC6 WDR87 KCNH3 THSD7A MFSD8 LCE3D TEX11 PRSS16 NEK10 ITLN2 PSMA6 GRM1 CSN1S2AP RHPN2P1
LGALS7 NATD1 LINC02909 SH2D4B LOC100130171 SSTR5 FBXO34 OR6N2 SETD4 KCTD15 SV2B DCN DIRAS2 CAMLG SYNGR2 TAS2R5 PSD3 TGFB2 ZNF876P RPS6KA4 OR8H1 PYDC1 BORCS8-MEF2B FLJ32742 TMPRSS11E
LINC00239 SGMS2 DYNLT2B OTOR CAPZA3 TNK1 PPP2R5A FAM151B ZNF529 BMPR2 CAV2 ALG11 GPR160 LORICRIN C8orf48 HES2 SSTR2 LGALS7B MRPL36 SPMIP9 FNDC8 STARD6 PCDH19 CRHR1 RABGAP1L
GEMIN8P4 GFM2 FLJ42393 MPV17L MYL10 FMR1NB PAGE4 PCNX4 PRAMEF12 RASL11B EXOC2 AIRE ABHD16B AXIN1 LINC-PINT INSL5 ZFP2 KBTBD13 CDKL1 ZNF706 AHRR BATF3 SIAH2 AGAP2 LOC151174
TPTE2P6 CAMK2D NANP TDRD7 MYH6 POP5 HIP1 ZNF497 TNFAIP8 NEBL C1QL3 APLF VMP1 PPIAP26 TAF1L MRPS21 RGPD1 BIN3-IT1 SPATS1 FBXO4 PDGFA ESR2 SLC9A5 TET3 PWWP3B
SUB1 GNPTAB UGT3A1 CCL17 PRR32 ST6GAL2 TRPV6 MRPS23 TMCC3 DND1P1 STARD8 NDUFS5P2 GRIPAP1 NLRP11 INHBE FERRY3 TSTD1 AMZ2P1 MS4A2 TMEM74B TEN1 SLC26A6 CMTR2 UGT2B28 LOC100128174
FBXO33 COP1 SLC35B4 EFHB RERGL KCNS1 KCNH4 ZC2HC1A OXCT2 IL10RA ZNF134 MST1L RUBCNL LOC401176 LOC342541 MUC21 CEP15 CDHR3 AZGP1 ITSN2 ENDOV POM121L1P SEBOX OR4P4 SRD5A3
ERVMER34-1 USP37 SRRD ARMCX5 GTPBP10 RNF222 MAP7 NBEA GATA4 COL19A1 MXD1 NAPB SMIM11 SLC16A8 SPIN2B LGALS8 MTPN DUSP2 THEMIS MIER1 PTER DPYD CLINT1 KCTD14 ZDHHC21
LTBP2 LGI4 FAM219B PPEF1 EXD3 TMEM54 ZKSCAN8 GAGE6 HLA-DRB3 TCEANC LOC100289350 C3orf80 DIXDC1 TYW5 CYP2W1 ASTE1 TAF7L CDC40 KCNV1 TMEM183A OR5D16 DNAL4 SPRR2G SYCN ZNF75A
TFR2 OR5B21 SLC25A26 SPRR1A ZNF132 CDPF1 ART3 ANKRD2 MYSM1 OR4D9 TMEM266 RNGTT OR9Q1 TANGO2 LINC01096 RAB39B LYPLA1 SLC26A8 ID2 TERT C2CD4D PRR23B CCDC138 KIF16B LOC727983
PIN4P1 CORO1A KLHL15 OXTR IQCC GPR35 STX17 PPM1J TPK1 HIPK4 IGLL1 C5AR1 ZNF507 GDPD3 LGALSL ANXA2R MRPL15 AMD1 TACR2 ZNF594 TDRD6 LOH12CR2 ZNF596 TLX1NB LGALS4
BDH1 C12orf75 CCL28 LPA LOC100131785 HENMT1 RABEP1 KLHL9 RBM24 CPLX3 CAMK1 C2orf80 HACL1 ZNF233 GRAMD4 MAGEC1 PKLR RNF148 PNO1 ADO LZTR1 GPAT2 HAX1 NIPSNAP3B LRRN3
ZXDA RWDD3 CDC42SE2 DNAJC19 AMN1 HECW2 TMEM61 PTRH2 CDK19 PLEKHM1 CHST8 BZW1 RMDN2 FAM135A SCN9A ZNF200 TAF9B OXSM PPM1M TTTY13 TP63 NRDC DEPP1 ALKAL2 SLC16A11
TPTE ZNF611 PIK3CG SLA2 KLHL26 PPP2R3C RAB24 CYP24A1 CFD LOC644450 KRT19 KGD4 FGF16 GPR15LG BAD RHOBTB1 IL21 KRTAP12-1 SLC27A3 LOC100288570 AGPS LOC131055 PHETA2 GAST OR1G1

Low expression (548):
ADM, PPARD, PARP3, COG2, PDIA5, WDFY4, EHD2, HHAT, CTSZ, DOCK6, JUN, GCLM, NUDT9, NFKB1, HVCN1, HMBOX1, SLC25A48, HTRA3, ATP6AP1L, DCP1B, TMEM245, RCCD1, PRPF38A, HSPA12B, SERPINH1,
PINX1, OGFRL1, ZFAND3, SLC2A1, PMS2, IRF9, ACTMAP, MED11, CAPN2, TAF3, KCNQ1, ERCC5, MED1, ARSL, MYO1F, CD34, LILRB4, VWA1, ACOX1, GHDC, LOC100507530, MERTK, ARHGAP17, GPBP1L1, MX1,
HIBCH, BMP2K, SP2, RBM17, GPR63, AGFG2, TRERF1, HADHB, SNX8, KATNIP, CEP131, PRELP, GBP4, LAMP1, SYAP1, DEF6, BCL6B, C22orf23, FTSJ3, CHD4, VAMP3, PSMC3IP, NUCLEOLIN, NSRP1, MAT2B,
RAB21, MCC, SGPL1, TIE1, AEBP1, MEPCE, ODF2, HSPA5, LMNA, COL6A1, AKT2, CLN8, ARHGAP25, SH3BP4, GIMAP1, PML, APOM, PRKD2, EPS15L1, WDR35, TRIP6, A2M, CUL4B, FDXR, SPATA24,
SAFB2, GNA12, ESAM, COPB2, MYCT1, HIGD2A, PURB, CCN1, CALCOCO1, STAT5A, NDE1, STEAP3, UNC5B, PCDH12, KPNB1, USHBP1, HEATR6, DUS2, CAPZB, SUMF2, PHAX, TEK, ABCB1, WASF2, TSPAN15,
NECTIN2, SEC61A1, PDIA6, SMARCAL1, NBR1, NPC2, RHOA, BCAS1, ZNF114, CARD6, RGMA, DAAM2, COBLL1, GTF3C6, ZC3H18, OXNAD1, OR7E91P, LRP2BP, ARID3A, BRWD3, ALDH2, PDIA3P1, ADCY4, SLC7A11, GPC3,
RHBDF2, CA4, C21orf91, LOC100134173, FN1, RDX, HCK, IFI30, VDR, GLUL, ITGAX, URB2, ADGRG1, INF2, HYPK, ALDH9A1, CTBS, CEP41, ABCA9, LOC729088, CCDC127, ANKS6, GATD1, IK, MRPL20,
SMAGP, KDSR, NDRG2, RCL1, CALHM2, SCAF11, NRM, ANP32AP1, PTAFR, CLTRN, GOLIM4, ATP1B2, TBC1D5, F2RL2, TGFBI, PLEKHB1, COG7, HLA-C, SUPT3H, PITPNC1, CYP39A1, FBXO7, WARS2, STAM, LINC01001,
PLTP, LOC644563, TBC1D1, PROCR, TMC1, PIK3R2, PTCH1, ZNF469, USP40, FOXS1, OBSL1, SLC22A4, HOMEZ, SF3B2, FGR, STAT6, GPER1, CAVIN1, VGLL4, CALR, GINM1, VCL, AKAP12, CMKLR1, KLHL6,
CETP, HLA-B, METTL16, PRKCH, IRX2-DT, VWDE, PLAAT2, GAR1, NCAM1, RBPMS, RRBP1, DNAJC4, CYP27A1, CCDC80, FLVCR2, SEMA3G, C2CD4B, PCDH18, KRI1, SPTBN5, COL4A1, NCSTN, ANGPTL2, DROSHA, HSPA1B,
ABCF2, STK26, LARP4, LIMA1, VNN2, VMAC, SRPRA, MYO5C, GLB1L, ETS1, SERTAD4, TRMO, PAXIP1, RNF20, GAPVD1, NEFH, NBPF8, ANKRD35, EOGT, BCAN, BRD9, MOB3A, BBS2, POLA2, ADNP2,
CMTM3, PABIR1, UFSP2, ZMYND12, HNRNPA3P1, QNG1, TMEM109, POFUT3, CAPS, P2RX7, C16orf89, SLC43A3, IFITM2, FYN, NOTCH1, TRAM2, HMOX1, CUX1, SRRT, CAVIN2, CDK2AP1, FAM43A, PTPN11, MMP25, PDIA3,
RALBP1, TMTC2, HNRNPUL2, HCAR1, KIAA1958, ASB9, HNRNPD, IFT56, TMC8, ZNF408, ANKRD13C-DT, TIAL1, CDK11B, SKA2, DPEP2, LCP2, NBPF10, MUSTN1, FAM199X, UNK, ASIC1, KIFBP, CDH5, DNAI3, LST1,
HAPLN4, GYS1, CREBBP, RNF121, PDPR, LOC644006, ZSCAN5A, GFAP, CCDC47, FCGBP, TICAM1, ZNF830, NECAP2, HNRNPA2B1, TMEM131, RBM10, ADORA2A, MPO, PRCP, RNF40, ACAD11, FGFR1, ACSM3, CD74, IFITM3,
FOXJ1, GIMAP8, REPIN1, GPC6, FOXL2, C1orf56, AHCYL1, OR7G1, IKZF1, XRCC1, INPP5D, C1RL, SLC12A8, CCDC22, CHD6, HDAC1, CCDC93, COMT, RPTOR, EFCAB14, RTL9, FOS, CYP20A1, SLC7A7, TLCD2,
PCDHB12, ALDH6A1, ZC3H7A, ZNF219, GIMAP5, TNFRSF14, ECM1, CDA, PF4, ARHGDIB, LINC02381, PAQR5, NUBP1, ADAM12, NR1H2, CFAP221, COLEC11, WEE2-AS1, TBC1D16, MSRB3, TMEM204, OR2A20P, TEAD1, DRC12, ANXA11,
MYO10, TSPAN33, TWNK, STT3A, FTH1P14, CRYAB, PMEPA1, CD81, STAT1, POFUT4, ANP32CP, CHTOP, CD99, DLL1, TBC1D22A, MMP2, TBCK, CLSTN2, GRIN3B, PTCD1, RNASE6, TRIM56, TBX3, TNIP2, NSD1,
TCIRG1, ZIC2, AASS, FYCO1, CCRL2, NUDC, CRYBB2, PCDHB5, LRP10, ARAF, LAMA4, CYREN, FOXK1, ALDH7A1, LHPP, COL1A2, RLF, SMAD3, NBPF11, P3H2, MARCHF8, KCNE3, KHSRP, IKBKB, GLB1,
RBM43, SLC38A3, IQCN, RTF2, PTPN21, HLA-L, HELZ, LRRFIP2, GALM, VAV1, OR10W1, DCLRE1B, GMPR, LEPR, DDR1, PCDHB4, MTAP, HDGFL2, QSER1, TTYH2, ADD1, IMMP2L, GIMAP6, ACO2, AS3MT,
GCN1, TPP1, LUC7L2, NBR2, SLC49A4, PXDN, FIZ1, PCNX1, NEK11, PRKCSH, FAAH2, ANP32D, ACTN4, GNG7, ACE2, TAPT1-AS1, ARHGAP31, F10, FAHD2A, NFXL1, ADAMTS4, BAIAP2L2, USF2, LUC7L, PPCDC,
WBP1L, PECAM1, ACSM5, RUVBL1, HAUS5, MEGF8, CYBRD1, CPT1A, TSPAN9, UACA, TAB2, GOLM1, FAM222B, SCPEP1, TSPYL4, FKBP2, CRYBB2P1, FAM3A, LINC01000, FILIP1L, BNC2, CWF19L2, ZNF599, IFITM1, RGS12,
SHMT1, CMTM7, SLC38A5, KCNJ8, STARD9, UGT8, DPEP1, THRAP3, PRR5L, AP5M1, ZNF664, PPP1R14A, GBP7, SRRM1, GPR137C, ADGRE5, SOX13, TANK, PLIN2, INAVA, TFF3, APOL3, BOC

Gene list: inner CP in rostral perirhinal cortex
